# HYDROXYUREA

Organism: Homo sapiens
Source: Harmonizome dataset DGIdb Drug Targets 2026
Set type: drug
Association: protein-drug associations by data aggregation and curation
Measurement: association by data aggregation

A member of the class of ureas that is urea in which one of the hydrogens is replaced by a hydroxy group. An antineoplastic used in the treatment of chronic myeloid leukaemia as well as for sickle-cell disease. (Chemical Entities of Biological Interest Ontology, CHEBI_44423)

Genes (23):
- HBG2 (hemoglobin subunit gamma 2)
- SIN3A (SIN3 transcription regulator family member A)
- CAT (catalase)
- KLF4 (KLF transcription factor 4)
- DUSP1 (dual specificity phosphatase 1)
- SLC14A1 (solute carrier family 14 member 1 (Kidd blood group))
- EIF4E (eukaryotic translation initiation factor 4E)
- MAP3K5 (mitogen-activated protein kinase kinase kinase 5)
- DNTT (DNA nucleotidylexotransferase)
- ASS1 (argininosuccinate synthase 1)
- RRM2 (ribonucleotide reductase regulatory subunit M2)
- RRM1 (ribonucleotide reductase catalytic subunit M1)
- TET2 (tet methylcytosine dioxygenase 2)
- CP (ceruloplasmin)
- PTH (parathyroid hormone)
- RRM2B (ribonucleotide reductase regulatory TP53 inducible subunit M2B)
- DNMT1 (DNA methyltransferase 1)
- HRAS (HRas proto-oncogene, GTPase)
- ABL1 (ABL proto-oncogene 1, non-receptor tyrosine kinase)
- BLM (BLM RecQ like helicase)
- JAK2 (Janus kinase 2)
- CYP2D6 (cytochrome P450 family 2 subfamily D member 6 (gene/pseudogene))
- CYP3A4 (cytochrome P450 family 3 subfamily A member 4)

Link: https://dgidb.org/results?searchType=drug&searchTerms=HYDROXYUREA
